touch receptor neuron
Caenorhabditis elegans, Alliance of Genome Resources curated wild-type expression

neurons that sense body touch, have specialized microtubules in processes.

Identifier: WBbt:0005237
Parent terms: is a mechanosensory neuron
Child terms with annotated genes: AVM (97); PVM (85); ALM (128); PLM (136)

Genes expressed here (75):
- acc-4 (Acetylcholine-gated ion channel acc-4;Ligand-Gated ion Channel): (Nematoda Life Stage, in situ reporter) PMID:17612406
- akt-1 (Serine/threonine-protein kinase akt-1): (Nematoda Life Stage, RNA in situ) PMID:24806678
- akt-2 (Serine/threonine-protein kinase akt-2): (Nematoda Life Stage, RNA in situ) PMID:24806678
- alr-1 (Homeobox ARX homolog alr-1): (Nematoda Life Stage, in situ reporter) PMID:30291162
- anoh-1 (Anoctamin): (Nematoda Life Stage, in situ reporter) PMID:26061275
- arl-13 (ADP-ribosylation factor-like protein 13B): (Nematoda Life Stage, in situ reporter) PMID:15338614
- atat-2 (Alpha-tubulin N-acetyltransferase 2): (Nematoda Life Stage, in situ reporter) PMID:21068373
- avr-14 (Ig-like domain-containing protein;Neurotransmitter-gated ion-channel ligand-binding domain-containing protein): (Nematoda Life Stage, in situ reporter) PMID:10716995
- bec-1 (Beclin homolog): (Nematoda Life Stage, in situ reporter) PMID:17327275
- bug-1 (EGF-like domain-containing protein): (Nematoda Life Stage, in situ reporter) PMID:15338614
- C01G6.4 (RING-type domain-containing protein): (Nematoda Life Stage, in situ reporter) PMID:17612406
- C50F4.4 (COMM domain-containing protein): (Nematoda Life Stage, in situ reporter) PMID:18284693
- car-1 (Protein LSM14 homolog car-1): (Nematoda Life Stage, RNA in situ) PMID:31983639
- ccdc-149 (Coiled-coil domain-containing protein 149): (Nematoda Life Stage, in situ reporter) PMID:15780142; (Nematoda Life Stage, in situ reporter) PMID:27930654
- ccpp-6 (Cytosolic carboxypeptidase 6): (Nematoda Life Stage, in situ reporter) PMID:15338614
- cgh-1 (ATP-dependent RNA helicase cgh-1): (Nematoda Life Stage, in situ reporter) PMID:31983639
- daf-41 (Co-chaperone protein daf-41): (Nematoda Life Stage, in situ reporter) PMID:32467239
- dcap-1 (mRNA-decapping enzyme 1): (Nematoda Life Stage, in situ reporter) PMID:31983639
- egl-2 (Potassium voltage-gated channel protein eag): (Nematoda Life Stage, in situ reporter) PMID:15338614
- egl-5 (Homeobox protein egl-5): (Nematoda Life Stage, immunohistochemistry) PMID:10049576
- fat-1 (Omega-3 fatty acid desaturase fat-1): (Nematoda Life Stage, in situ reporter) PMID:24388754
- fat-4 (Delta(5) fatty acid desaturase fat-4): (Nematoda Life Stage, in situ reporter) PMID:24388754
- flp-20 (FMRF-Like Peptide): (Nematoda Life Stage, in situ reporter) PMID:30146306
- hsp-90 (Heat shock protein 90): (Nematoda Life Stage, in situ reporter) PMID:32467239
- ift-20 (Intraflagellar transport protein 20 homolog): (Nematoda Life Stage, in situ reporter) PMID:15338614
- klp-20 (Kinesin-like protein klp-20): (Nematoda Life Stage, in situ reporter) PMID:15338614
- let-805 (Fibronectin type-III domain-containing protein;SHOCT domain-containing protein): (Nematoda Life Stage, expression assay) PMID:29440357
- let-92 (Serine/threonine-protein phosphatase 2A catalytic subunit): (Nematoda Life Stage, in situ reporter) PMID:15338614
- lgg-1 (Protein lgg-1): (Nematoda Life Stage, in situ reporter) PMID:17327275
- M03E7.1 (Major sperm protein): (Nematoda Life Stage, in situ reporter) PMID:15338614
- mca-3 (Calcium-transporting ATPase): (Nematoda Life Stage, in situ reporter) PMID:25575561
- mec-1 (BPTI/Kunitz inhibitor domain-containing protein;CRE-MEC-1 protein;Papilin): (Nematoda Life Stage, in situ reporter) PMID:15572111
- mec-12 (Detyrosinated tubulin alpha-3 chain): (Nematoda Life Stage, in situ reporter) PMID:9885292; (Nematoda Life Stage, in situ reporter) PMID:17612406
- mec-15 (F-box/WD repeat-containing protein mec-15): (Nematoda Life Stage, in situ reporter) PMID:32467239; (Nematoda Life Stage, in situ reporter) PMID:19652181
- mec-17 (Alpha-tubulin N-acetyltransferase 1;N-acetyltransferase domain-containing protein): (Nematoda Life Stage, RNA in situ) PMID:22658602; (Nematoda Life Stage, in situ reporter) PMID:21068373; 1 more
- mec-19 (uncharacterized protein): (Nematoda Life Stage, in situ reporter) PMID:27172609
- mec-2 (Band 7 domain-containing protein;Mechanosensory protein 2): (Nematoda Life Stage, in situ reporter) PMID:34875684; (Nematoda Life Stage, expression assay) PMID:34875684
- mec-3 (Mechanosensory protein 3): (Nematoda Life Stage, in situ reporter) PMID:17244357
- mec-4 (Degenerin mec-4): (Nematoda Life Stage, in situ reporter) PMID:32550391; (Nematoda Life Stage, in situ reporter) PMID:18670436; 1 more
- mec-5 (uncharacterized protein): (Nematoda Life Stage, in situ reporter) PMID:15572111
- mec-6 (Mechanosensory abnormality protein 6): (Nematoda Life Stage, in situ reporter) PMID:26941331
- mec-8 (RRM domain-containing protein): (Nematoda Life Stage, in situ reporter) PMID:34875684
- mec-9 (Kunitz/Bovine pancreatic trypsin inhibitor domain protein): (Nematoda Life Stage, in situ reporter) PMID:8562083
- mfsd-6 (Major facilitator superfamily associated domain-containing protein): (Nematoda Life Stage, in situ reporter) PMID:15338614
- mig-1 (Frizzled-4): (Nematoda Life Stage, in situ reporter) PMID:17612406
- mua-6 (Intermediate filament protein ifa-2): (Nematoda Life Stage, in situ reporter) PMID:25742641
- mup-4 (Transmembrane matrix receptor MUP-4): (Nematoda Life Stage, in situ reporter) PMID:11470827
- nssp-7 (Activin_recp domain-containing protein): (Nematoda Life Stage, in situ reporter) PMID:15338614
- oct-1 (Organic cation transporter 1): (Nematoda Life Stage, in situ reporter) PMID:15338614
- pabp-2 (RRM domain-containing protein): (Nematoda Life Stage, in situ reporter) PMID:15338614
- pag-3 (Zinc finger protein GFI1 homolog pag-3): (Nematoda Life Stage, immunohistochemistry) PMID:11923211
- pept-3 (Peptide transporter 3): (Nematoda Life Stage, in situ reporter) PMID:10734106
- poml-1 (PON (paraoxonase) and MEC-6 Like): (Nematoda Life Stage, in situ reporter) PMID:26941331
- pph-5 (Serine/threonine specific protein phosphatases domain-containing protein;Serine/threonine-protein phosphatase 5): (Nematoda Life Stage, in situ reporter) PMID:32467239
- ppk-1 (PIPK domain-containing protein): (Nematoda Life Stage, in situ reporter) PMID:15338614
- prps-1 (ribose-phosphate diphosphokinase): (Nematoda Life Stage, in situ reporter) PMID:15338614
- R02F2.1 (Cyclin-like domain-containing protein): (Nematoda Life Stage, in situ reporter) PMID:15338614
- rgs-9 (Regulator of G-protein signaling rgs-9): (Nematoda Life Stage, in situ reporter) PMID:15338614
- scrm-3 (Phospholipid scramblase): (Nematoda Life Stage, in situ reporter) PMID:17612406
- sel-12 (Presenilin sel-12): (Nematoda Life Stage, in situ reporter) PMID:38607730
- spg-20 (Inheritance of peroxisomes protein 1): (Nematoda Life Stage, in situ reporter) PMID:15338614
- sra-6 (Serpentine receptor class alpha-6): (Nematoda Life Stage, in situ reporter) PMID:15338614
- srab-14 (Serpentine receptor class alpha/beta-14): (Nematoda Life Stage, in situ reporter) PMID:15338614
- sti-1 (Stress-induced-phosphoprotein 1): (Nematoda Life Stage, in situ reporter) PMID:32467239
- sto-4 (Stomatin-4): (Nematoda Life Stage, in situ reporter) PMID:17612406
- tba-1 (Tubulin alpha chain): (Nematoda Life Stage, expression assay) PMID:27654945; (Nematoda Life Stage, in situ reporter) PMID:27654945
- tba-2 (Tubulin alpha-2 chain): (Nematoda Life Stage, in situ reporter) PMID:27654945
- tba-7 (Tubulin alpha chain): (Nematoda Life Stage, in situ reporter) PMID:28835377
- tbb-1 (Tubulin beta chain): (Nematoda Life Stage, expression assay) PMID:27654945
- tbb-2 (Tubulin beta-2 chain): (Nematoda Life Stage, in situ reporter) PMID:27654945
- tig-2 (TGF-beta family profile domain-containing protein): (Nematoda Life Stage, in situ reporter) PMID:15780142
- tsp-7 (Tetraspanin): (Nematoda Life Stage, in situ reporter) PMID:15780142
- unc-13 (Phorbol ester/diacylglycerol-binding protein unc-13;Protein kinase C): (Nematoda Life Stage, in situ reporter) PMID:15338614
- unc-2 (Voltage-dependent calcium channel type A subunit alpha-1): (Nematoda Life Stage, in situ reporter) PMID:12878695
- unc-23 (BAG domain-containing protein): (adult Ce, in situ reporter) PMID:26435886

Further genes annotated to more specific terms (163):
acc-1, acp-2, acr-23, adm-4, aex-6, aha-1, ahr-1, ani-1, ari-1.1, baz-2, C03A3.3, cam-1, catp-8, cct-2, cct-4, ceh-100, ceh-13, ceh-14, ceh-18, ceh-20, ceh-21, ceh-30, ceh-38, ceh-39, ceh-41,
ceh-44, ceh-48, ceh-58, ceh-74, ceh-82, ceh-88, ceh-89, chdp-1, chhy-1, clec-38, coel-1, crml-1, daf-1, deg-3, degt-1, dgn-1, dlk-1, dop-1, dsh-1, dyn-1, eat-4, egl-21, egl-3, egl-46, elp-1,
elpc-1, exc-7, exc-9, fbl-1, flp-4, flp-8, frpr-12, frpr-4, gab-1, gar-1, gcy-35, glr-8, goa-1, gpa-16, hlh-14, hmbx-1, inx-13, inx-3, inx-7, kal-1, kqt-1, kqt-3, kvs-4, let-7, lgc-12,
lgc-37, lgc-55, lin-14, lin-29, lin-39, lin-4, lin-41, mab-21, madd-2, max-2, mbl-1, mec-10, mec-18, mec-7, mfb-1, micu-1, mig-10, mig-2, mig-5, mir-234, mir-241, mir-84, mps-1, mpz-1, mtd-1,
nck-1, ncs-7, nefr-1, nid-1, nipi-3, nlp-69, nlp-7, nob-1, nssp-76, pat-2, pat-4, pat-6, pdfr-1, php-3, pig-1, pkc-1, prde-1, ptl-1, ptrn-1, rfip-1, rhgf-1, rhgf-2, rib-1, riok-1, rpm-1,
sad-1, sam-10, scc-1, sdn-1, shw-3, spas-1, srab-8, srg-31, srh-130, srj-45, srv-27, srx-113, str-33, svh-5, tiam-1, tol-1, top-1, txdc-9, tyra-2, unc-104, unc-32, unc-36, unc-40, unc-51, unc-53,
unc-62, unc-69, unc-7, unc-73, unc-8, unc-86, unc-9, unc-97, vab-1, vab-3, zag-1, zfh-2, zyg-8
